Organism: Homo sapiens
Source: Harmonizome dataset TargetScan Predicted Conserved microRNA Targets
Set type: microRNA
Association: target gene-microRNA associations predicted using conserved miRNA seed sequences
Measurement: association by computational motif search

Genes (881):
TENT2 CFHR5 MSI1 PAG1 PKNOX1 NIPBL IREB2 SLC4A4 FGG JAKMIP3 HNRNPUL2 IER3IP1 PCDH7 KLF9 PXDNL HYPK ATF2 PIAS1 TMT1A CSTF3 ZFPM2 PBX2 CCNYL1 RPP30 TCF20
LUC7L2 PMPCB TGFBR3 KMT2E AKAP13 DDHD1 SOX9 ZPLD1 TOP2B PCGF6 EHMT1 MISO1 DMD LMO3 TAF4 CWF19L2 RHOB SOCS6 EIF1 HERC1 PITX2 TTC28 PTBP2 OTUD6B SOX15
ALKBH5 TPBG GEMIN5 EMC8 AHDC1 RNF207 HACD3 BBS5 MED4 AFG2A TWNK PI4K2B DNM3 POU4F1 CCNA2 ANKRD11 ARL6IP1 ZFAND3 RNF7 NAB1 DIXDC1 ILF3 CALM1 SMNDC1 CAVIN4
KDELR3 VTA1 UGGT1 TRAM2 BHLHE22 NIPA2 ZNF608 TAF5 PTPN9 NUDT12 BAG2 SETBP1 PHC3 PI4KB GIMAP2 GGACT CALB1 TAB2 CLINT1 IL12B SMARCD1 PLPPR1 ENY2 FLRT2 NSD3
SNRPD1 GNB2 VEZT NSD2 KLHL15 HCFC2 ECHS1 IKZF2 ESX1 ZNF80 JPH1 TDG PEX13 LPCAT3 CDK13 FERMT2 SRSF1 PIGN PIKFYVE VPS37A PRKAA2 MSL2 FBXW7 C6orf132 NEMF
PHF12 ZYG11B UBE2G1 SUCO F2RL1 UBR2 SOWAHC CSDE1 ARF1 CBX1 PTEN NUFIP1 TRAPPC8 INHBB UXS1 RICTOR WWC3 GLIS1 MMAB PPM1D CDC42BPB LATS1 IL6R DSCAM PPP3R1
SAMD4A FZD3 PIK3R3 SF3B3 ZFHX3 IFRD1 KMT2D RYBP CNEP1R1 CKAP2L GRIK2 KANSL1 TXNRD1 ANKRD12 BAZ2A GPC4 TNRC6B ZNF280C EEF1A1 HNRNPA3 NOG WNT16 VASH2 NSUN5 MAFB
FAM168B SLC30A1 ZFYVE28 CRMP1 THUMPD1 CD72 MBD2 TMEM121 GORAB CDYL COMMD3-BMI1 PCBP4 PLEKHG7 RIC3 MATCAP2 WTAP IQCJ-SCHIP1 MYRIP BMI1 SCHIP1 SERBP1 AZIN1 CDS2 GJC1 SLC19A2
ZBTB14 CLEC5A CELSR1 TXLNA TBP DNMT3B RAPGEF2 TSPAN2 ZNF106 TBC1D14 STK4 SPRED1 UBE2L3 TMEM248 DNAJA2 TANC2 FAT1 MTPAP CSNK1G1 ZZZ3 GABPB1 ATRNL1 ADGRB3 AFF3 CPSF2
TIMP3 JMY VASP CTBP1 OTX2 ZNF148 FOS HMGXB4 ARL15 ZMYND19 MVB12B KDM4C DR1 CPNE8 RHOA RAD51AP1 CSNK1D SLC5A3 ACVR2B PPARA PAIP2 RNF146 MCCC2 RPS27L GLI3
PPP2R5E ZFP36L1 PTP4A1 MRGBP YIPF6 FOXJ3 BAIAP2L1 ALG13 UHMK1 PSTPIP2 CNBP ERC2 KLHL29 RBMS1 EHF THAP3 NUDT11 EIF2S2 LLGL2 CANX AMFR ERAP1 NEK7 BCLAF3 SPSB1
CPEB1 PPFIA2 KHSRP RBM3 IFT80 PXYLP1 PIK3R1 COG3 DYNC1LI2 ATXN2 C3orf38 CNTN4 SYNDIG1L SMAD4 STOX2 SSH3 PARP16 NREP EIF4E CDC42BPA CXCL14 MOSPD1 SPTSSA SAR1B TP53INP1
GKAP1 ASB4 TLNRD1 ARCN1 NEMP1 HAPSTR1 ABI2 TAPT1 BCORL1 ALX4 TAFA5 NINL MMGT1 UTP14C KAT2B YES1 GNAI1 SCAI SYNCRIP SLC1A3 RAB5B MEX3C NEXMIF SFMBT1 VEZF1
BCL11A SLC26A4 NFKBIA B3GLCT RAD23A SCG2 NUP188 SUN1 SOCS7 CELF1 SPATS2L C3orf62 ZNF572 GJA1 PCDHA6 PCDHA8 PCDHA1 PCDHA4 PCDHA11 PCDHA9 GCLC PCDHA5 PCDHA10 PCDHA12 TET2
TET1 PCDHA3 PCDHA2 CDKN2AIP CELF5 ALS2 PDSS2 PCDHAC2 PCDHAC1 PCDHA7 PCDHA13 TNRC18 LHX2 ADSS2 MTDH ZFR PDS5B RPRD1A TRAPPC1 CEP85L CTF1 MEX3D RAB10 TRERF1 BAIAP2
FHDC1 VEGFA KDM6A STMN2 SPRY2 ARHGAP29 CNTNAP2 BLCAP SMARCAD1 TPBGL MEX3B RSBN1 FAM53C INPPL1 YAF2 PNMA8A ANKRD33B HMGN4 HMGN2 ACIN1 SAMD7 ARID2 TRPM7 MYO5A GRIA3
SOS1 CRACD RCC1 FAM76A PTK2 VIM CHD6 TLK2 ACVR1B NAA15 TMEM38B SERTAD2 DLX1 PPIG GALNT13 THAP2 TBCCD1 CFAP418 DTD2 CCAR1 ST3GAL6 SHC3 ERLIN2 ZMAT1 PLEKHB2
MAP6D1 SAMD12 PSIP1 SPEN PCM1 LINC03122 CRTC3 CBX3 CNOT3 BRWD3 YBX2 RNPS1 MLLT1 GLIS3 SLC25A22 SET PCGF5 HMGCS1 CTBP2 PCYT1B LEPROT SH2D4B ELAVL1 ADAMTS16 DYNC2LI1
SHPRH CAMTA1 CTNND2 XYLT1 MAPK4 TERF2IP LCOR LARP1 GDF11 ZFHX4 TAL1 DESI2 ZDHHC21 TBL1X DDB1 CLTC GABRG1 CDV3 COL1A1 ZBTB33 HMGN5 CDC14B BDP1 REV1 TOE1
TRPS1 MYT1L CPD NRK ARPP19 MREG NMNAT2 NAMPT INTS2 RAB5A KTN1 PCBP1 MYB LRRC7 FKBP1A TIMELESS SHISA9 NUAK1 NOVA1 CPSF7 MTUS2 OCLN MYO1B MRPL52 TMEM167B
TRAF6 FAM120A PATZ1 PURB USP25 HMG20A RAPGEF5 MID1IP1 VAMP2 TOR1A WDTC1 PSEN2 WWC1 BACH2 NUP50 GLCE ARHGAP36 CSRNP3 SIRAL1 DUSP7 ZMYND11 SCD TXNDC9 UACA ZDHHC7
PCBP2 SLU7 KRIT1 SPTLC3 UGCG COX15 ZC3H12D USB1 POU2F1 SMPD3 SLC2A3 ARK2C ADAMTS19 AKT1S1 KCNJ3 SAR1A HIPK3 INSIG2 ARHGAP21 ZEB1 CYLD RBPMS ELOA ZFAND5 MIA2
ZNF664 BEND3 WNK1 IPPK DCP1A CLVS1 DOT1L FRMD4A HOXA3 DCLK2 GFPT2 GPR137C ARMC1 PAX6 GLS CBLN2 EPS15 STYX AEBP2 STAG2 DYRK1A MRGPRF DIO2 TBCEL DAZ2
TSC1 DAZ3 SMAD5 DAZ1 BCL2L15 DAZ4 STRBP MBD6 FZD4 URI1 LSM12 NDUFS1 CCDC88A NCOA7 MAML1 PRUNE1 RTN4RL1 TRIM67 SGMS2 HDAC2 SLC2A12 SENP6 PNISR PCDHGB1 PCDHGA6
PCDHGA1 PEA15 PCDHGA3 PCDHGA8 PCDHGA2 SYT4 PCDHGA4 PAK4 PCDHGB2 PCDHGA11 ACOT13 BTF3L4 PCDHGA12 KAZN PCDHGA10 PCDHGA5 PCDHGA7 PCDHGB3 GPR85 PCDHGA9 PCDHGB5 TUB PCDHGC3 PCDHGC4 PCDHGB4
PCDHGC5 TTPA PCDHGB6 PCDHGB7 CAV1 EVI5 CDK19 SOX1 CACNA1A FAM107B TASOR STAM2 HELZ SLC16A1 CACNA1B IFT81 SLC71A2 NFIB MCC RALB KCNAB1 CSK MEIS2 MATR3 CLYBL
TRMT9B ARHGAP39 PTBP1 PRKAA1 SATB1 WWP1 SGIP1 AK4 DIP2A RAN UBN1 USP34 RAB39A BEND6 NOS1AP CAV2 DNAJB14 DGCR8 ANP32A ATRX ADCY2 NBEA TCF7L2 ARHGEF12 PPP1R14B
CNNM2 SPCS2 PEX5L GMEB2 RAD23B RBM24 FUT4 NR2C2 EFNB3 PARD6B VTI1A SIPA1L2 PIK3C2B AP2B1 SREK1 SEC63 HHLA2 MSRB3 ZNF618 FOXD3 EML6 PRRG4 CUL5 ANKRD17 DCAF7
TGFBR1 ZSCAN30 LSAMP SOX4 AP1S3 SEC62 KCMF1 FOXA2 STIM1 PTPN5 TRPC5 EYA4 SLC8A1 ZFX DBT DPP8 DCUN1D3 HIF1AN MDM4 SREK1IP1 ELL PHF14 APLF AMER1 USP32
XRN1 HYCC1 CALML4 INSIG1 ERAP2 FAM219B WNT5A ZBTB39 SCAF11 RAB2A MCTP2 CPEB3 TEAD1 PDE7B YWHAZ USP31 KCNC1 ZNF217 MRPS14 IFIT5 BCR GID4 EEF2K RNF44 LDB3
NFAT5 CXADR RNGTT TAOK1 ERBIN SMG1 C3orf70 CCDC71L E2F2 FAM117B RASL10B MBNL1 GFPT1 KLHDC10 DHTKD1 B3GNT7 CPEB2 IPMK TMEM170B KANSL1L ARFIP2 LRRC8C ZNHIT6 SEMA3A HECTD2
GNS NRARP OSBPL8 KPNA4 CNOT6L PCLO IL1R1 CREB5 DDX3X SYT1 TENT4A ZDHHC23 FAM222B LRATD1 SLC23A2 SBNO1 RAP2C INO80D GAPVD1 ELAVL3 ENTPD1 NAA50 EPOP NALF2 FOXP2
LIN7C KDM7A UBL3 SLITRK4 TFRC MAP4K4 SELENOI GSK3B FGF5 RMND5A DCUN1D5 ANKRD50 ABCC1 CLOCK ARHGAP5 TBC1D15 CELF2 MIER1 TOR1AIP2 FGFR3 LONRF2 PLCXD3 ATXN1 RAB22A NFIA
PMEPA1 TMEM242 C17orf75 KIF3B ARHGAP26 CCDC50 ZNF655 ELK4 MTF1 ADCY5 DENND11 TMEM178B ONECUT2 ADAT2 CACNA1C MAF FOXO3 CALU ATXN7 DCC ZC3H12C NEGR1 SLF2 ANKRD52 CREB1
PHACTR2 BCL11B APBA1 SH3TC2 CLSPN PARVA ZNF516 MEF2D RUBCN DDX3Y DLGAP2 KCTD12 CREBRF ARFGEF3 ADAMTS5 TRDMT1 TRABD2B MRPL30 ZBTB34 DNAAF9 SV2B ERG FOXK1 LMLN SLC39A14
NUFIP2 EXOC5 SHISAL1 STXBP5L MFAP3 STAMBP

Gene list: hsa-miR-548f
Link: http://www.targetscan.org/cgi-bin/targetscan/vert_70/targetscan.cgi?mirg=hsa-miR-548f
